Pathway: Toll-Like Receptor Pathway 2
Species: Rattus norvegicus
Database: SMPDB, Enrichment Map gene sets
Identifier: SMP0069593
Note: members projected from human orthologs

Genes (25):
- Cd14 (CD14 molecule)
- Chuk (component of inhibitor of nuclear factor kappa B kinase complex)
- Ecsit (ECSIT signaling integrator)
- Ikbkb (inhibitor of nuclear factor kappa B kinase subunit beta)
- Ikbkg (inhibitor of nuclear factor kappa B kinase regulatory subunit gamma)
- Irak1 (interleukin-1 receptor-associated kinase 1)
- Map2k4 (mitogen activated protein kinase kinase 4)
- Map3k1 (mitogen-activated protein kinase kinase kinase 1)
- Map3k7 (mitogen activated protein kinase kinase kinase 7)
- Mapk14 (mitogen activated protein kinase 14)
- Mapk8 (mitogen-activated protein kinase 8)
- Myd88 (MYD88, innate immune signal transduction adaptor)
- Nfkb1 (nuclear factor kappa B subunit 1)
- Nfkbia (NFKB inhibitor alpha)
- Rela (RELA proto-oncogene, NF-kB subunit)
- Tab2 (TGF-beta activated kinase 1/MAP3K7 binding protein 2)
- Tirap (TIR domain containing adaptor protein)
- Tlr2 (toll-like receptor 2)
- Tlr3 (toll-like receptor 3)
- Tlr4 (toll-like receptor 4)
- Tlr5 (toll-like receptor 5)
- Tlr6 (toll-like receptor 6)
- Tlr7 (toll-like receptor 7)
- Tollip (toll interacting protein)
- Traf6 (TNF receptor associated factor 6)
